phasmid sensillum
Caenorhabditis elegans, WormBase anatomy annotations

bilateral sensory organ in the tail, similar to the amphid in the head.

Identifier: WBbt:0005425
Parent terms: is a sensillum
Child terms with annotated genes: phasmid right sensillum (221); phasmid left sensillum (898); phasmid neuron (925)
Further genes annotated only to more specific terms: 1443

Genes expressed here (3):
- nhx-9 (putative Na(+)/H(+) antiporter nhx-9): WBPaper00005421
- zfp-1 (Zinc finger protein zfp-1): uncertain, WBPaper00005281
- mua-3 (Transmembrane cell adhesion receptor mua-3): WBPaper00004799
